TATDN3 (TatD DNase domain containing 3)
Homo sapiens, LncTarD

Positively regulated targets (1):
- CTNNB1 (catenin beta 1): Non-small cell lung cancer, cell growth(+);cell metastasis(+); PMID 26943769
